# 18691415-Table5a

Organism: Homo sapiens
Source: Harmonizome dataset GeneSigDB Published Gene Signatures
Set type: PubMedID
Association: gene-PubMedID associations by PubMedID of publication reporting gene signature
Measurement: association by data aggregation

Genes (29):
AP2S1, APBA3, ATP5F1E, ATP5MC1, ATP5MG, ATP5MJ, ATP5MK, BCAS3, CASP4, CHCHD6, CYC1, FAM222A, FBLN1, FOXB1, GPR27, HINT1, HSH2D, KIF1A, LY6G6C, MBP, MGST3, PEG10, RPS23, RPS6KB2, SERF2,
SIN3B, TMEM18, TMEM54, WDR83OS

Study: PMID:18691415
Link: http://genesigdb.org/genesigdb/signaturedetail.jsp?signatureId=18691415-Table5a
